Undifferentiated round cell sarcoma
Homo sapiens, DisGeNET, all sources

UMLS: C4048304
Class: Neoplastic Process

Score below 0.1, mostly text-mined (9):
- CIC (capicua transcriptional repressor)
- BCOR (BCL6 corepressor)
- DUX4 (double homeobox 4)
- APC (APC regulator of Wnt signaling pathway)
- ETV4 (ETS variant transcription factor 4)
- MSH6 (mutS homolog 6)
- YWHAE (tyrosine 3-monooxygenase/tryptophan 5-monooxygenase activation protein epsilon)
- CCNB3 (cyclin B3)
- NUTM2B (NUT family member 2B)
